# Decreased IgG2b Level MP:0008497

Organism: Mus musculus
Source: Enrichr library MGI Mammalian Phenotype Level 4 2024
Set type: genes associated with a phenotype
Resource: http://www.informatics.jax.org/

Genes (50):
- Rnf8 (ring finger protein 8)
- Tnfaip8l2 (tumor necrosis factor, alpha-induced protein 8-like 2)
- Sh2d1a (SH2 domain containing 1A)
- Cr2 (complement receptor 2)
- Vav2 (vav guanine nucleotide exchange factor 2)
- Aicda (activation-induced cytidine deaminase)
- Smc6 (structural maintenance of chromosomes 6)
- Map3k14 (mitogen-activated protein kinase kinase kinase 14)
- Rel (Rel proto-oncogene, NFKB subunit)
- Rbm4 (RNA binding motif protein 4)
- Tnfrsf13c (tumor necrosis factor receptor superfamily, member 13c)
- Nfkb2 (nuclear factor of kappa light polypeptide gene enhancer in B cells 2, p49/p100)
- Hoxc4 (homeobox C4)
- Cd79a (CD79A antigen (immunoglobulin-associated alpha))
- Syk (spleen tyrosine kinase)
- Ighm (immunoglobulin heavy constant mu)
- Cd40 (CD40 antigen)
- Cd19 (CD19 antigen)
- Pax5 (paired box 5)
- Sppl2a (signal peptide peptidase like 2A)
- Lig4 (ligase IV, DNA, ATP-dependent)
- Bach2 (BTB and CNC homology, basic leucine zipper transcription factor 2)
- Ifng (interferon gamma)
- Avpr1a (arginine vasopressin receptor 1A)
- Il21r (interleukin 21 receptor)
- Pou2af1 (POU domain, class 2, associating factor 1)
- Ikzf3 (IKAROS family zinc finger 3)
- Nedd4 (neural precursor cell expressed, developmentally down-regulated 4)
- Il6st (interleukin 6 signal transducer)
- Nfkbia (nuclear factor of kappa light polypeptide gene enhancer in B cells inhibitor, alpha)
- Icosl (icos ligand)
- Map4k3 (mitogen-activated protein kinase kinase kinase kinase 3)
- Nfatc1 (nuclear factor of activated T cells, cytoplasmic, calcineurin dependent 1)
- Cd83 (CD83 antigen)
- Atm (ataxia telangiectasia mutated)
- Myd88 (myeloid differentiation primary response gene 88)
- MBL1P
- Fcer1g (Fc receptor, IgE, high affinity I, gamma polypeptide)
- Tnfsf15 (tumor necrosis factor (ligand) superfamily, member 15)
- Pik3cd (phosphatidylinositol-4,5-bisphosphate 3-kinase catalytic subunit delta)
- Spib (Spi-B transcription factor (Spi-1/PU.1 related))
- Sytl1 (synaptotagmin-like 1)
- Dll1 (delta like canonical Notch ligand 1)
- Rif1 (replication timing regulatory factor 1)
- Igll1 (immunoglobulin lambda-like polypeptide 1)
- Fcer2a (Fc receptor, IgE, low affinity II, alpha polypeptide)
- Cd40lg (CD40 ligand)
- Ly86 (lymphocyte antigen 86)
- Gcnt3 (glucosaminyl (N-acetyl) transferase 3, mucin type)
- Itpkb (inositol 1,4,5-trisphosphate 3-kinase B)
